Regulator (lncRNA or gene): LINC01615 (long independently transcribed non-coding RNA 1615)
Species: Homo sapiens
Database: LncTarD

Positively regulated targets (1):
- ZEB2 (zinc finger E-box binding homeobox 2): Colon cancer, ceRNA(miR-3653-3p), prognosis(-); PMID 34965191
